# porphyria cutanea tarda

Organism: Danio rerio
Source: Alliance of Genome Resources disease annotations
Evidence codes: IEA electronic annotation

An acute porphyria characterized by painful, blistering skin lesions that develop on sun-exposed skin.

Associated genes (13):
- alad (aminolevulinate dehydratase): implicated via orthology, IEA based on ALAD (Hsa)
- cyp1a (cytochrome P450, family 1, subfamily A): implicated via orthology, IEA based on CYP1A1 (Hsa), CYP1A2 (Hsa)
- gstm.1 (glutathione S-transferase mu, tandem duplicate 1): implicated via orthology, IEA based on GSTM1 (Hsa)
- gstm.2 (glutathione S-transferase mu tandem duplicate 2): implicated via orthology, IEA based on GSTM1 (Hsa)
- mhc1uba (major histocompatibility complex class I UBA): implicated via orthology, IEA based on HFE (Hsa)
- mhc1uma (major histocompatibility complex class I UMA): implicated via orthology, IEA based on HFE (Hsa)
- mhc1zba (major histocompatibility complex class I ZBA): implicated via orthology, IEA based on HFE (Hsa)
- mhc1zca (major histocompatibility complex class I ZCA): implicated via orthology, IEA based on HFE (Hsa)
- mhc1zda (major histocompatibility complex class I ZDA): implicated via orthology, IEA based on HFE (Hsa)
- mhc1zea (major histocompatibility complex class I ZEA): implicated via orthology, IEA based on HFE (Hsa)
- mhc1zfa (major histocompatibility complex class I ZFA): implicated via orthology, IEA based on HFE (Hsa)
- mhc1zja (major histocompatibility complex class I ZJA): implicated via orthology, IEA based on HFE (Hsa)
- urod (uroporphyrinogen decarboxylase): implicated via orthology, IEA based on HEM12 (Sce), UROD (Hsa) | marker via orthology, IEA based on UROD (Hsa), Urod (Rno)

Identifier: DOID:3132
Synonyms: PCT; UROD-RELATED DISORDER; UROPORPHYRINOGEN DECARBOXYLASE DEFICIENCY
Parent terms: is a acute porphyria; is a Hepatic Porphyrias
